collecting duct development
Bos taurus, Gene Ontology annotations

The process whose specific outcome is the progression of a collecting duct over time, from its formation to the mature structure. The collecting duct responds to vasopressin and aldosterone to regulate water, electrolyte and acid-base balance. It is the final common path through which urine flows before entering the ureter and then emptying into the bladder.

Identifier: GO:0072044
Parent terms: is a tube development; is a animal gross anatomical part developmental process; part of kidney development
Child terms with annotated genes: metanephric collecting duct development (5)
Aspect: biological process
Evidence codes: IEA electronic annotation

Genes annotated directly (1):
- NOTCH1 (notch receptor 1): involved in, IEA

Further genes annotated to more specific terms (5):
AQP2, CALB1, PKD1, PTCH1, SHH
